Organism: Sus scrofa
Source: Gene Ontology annotations
Aspect: biological process
Evidence codes: IBA biological aspect of ancestor; IEA electronic annotation

Genes annotated directly (3):
- ARHGAP18 (Rho GTPase activating protein 18): involved in, IBA; IEA
- ARHGAP19 (Rho GTPase activating protein 19): involved in, IBA
- ARHGAP28 (Rho GTPase activating protein 28): involved in, IBA

Genes annotated directly: involved in, IEA (22):
- ARHGAP20 (Rho GTPase activating protein 20)
- ARHGAP22 (Rho GTPase activating protein 22)
- ARHGAP24 (Rho GTPase activating protein 24)
- ARHGAP25 (Rho GTPase activating protein 25)
- ARHGAP29 (Rho GTPase activating protein 29)
- ARHGAP35 (Rho GTPase activating protein 35)
- ARHGAP45 (Rho GTPase activating protein 45)
- ARHGEF10 (Rho guanine nucleotide exchange factor 10)
- ARHGEF10L (Rho guanine nucleotide exchange factor 10 like)
- CHN1 (chimerin 1)
- GARNL3 (GTPase activating Rap/RanGAP domain like 3)
- GMIP (GEM interacting protein)
- RALGAPA1 (Ral GTPase activating protein catalytic subunit alpha 1)
- RALGAPA2 (Ral GTPase activating protein catalytic subunit alpha 2)
- RALGAPB (Ral GTPase activating protein non-catalytic subunit beta)
- RAP1GAP (RAP1 GTPase activating protein)
- RAP1GAP2 (RAP1 GTPase activating protein 2)
- SIPA1 (signal-induced proliferation-associated 1)
- SIPA1L1 (signal induced proliferation associated 1 like 1)
- SIPA1L2 (signal induced proliferation associated 1 like 2)
- SIPA1L3 (signal induced proliferation associated 1 like 3)
- TSC2 (TSC complex subunit 2)

Further genes annotated to more specific terms (138):
PLXNB1, LZTR1, SGSM3, KBTBD7, RASA2, ARHGEF5, DOCK11, ABCA1, GBF1, MUSK, RTN4R, FERMT2, NTRK1, CYTH4, RASGRF1, CDC42SE1, PSD3, KBTBD6, ERBB2, EPO, F2RL1, CYTH3, CHORDC1, TAGAP, GPR55,
SPRY1, RASA3, ARF6, CRKL, MAPRE2, MAPKAP1, ARHGEF3, MYO9B, CD2AP, RASAL1, NOTCH1, CDC42SE2, ARHGAP44, NGF, FBXO8, SYDE1, SLIT2, ARFGEF1, EPS8L1, WNT5A, CUL3, SYDE2, ARRB1, RALGPS1, FOXM1,
DOCK10, SPRY3, SPRY2, DENND4A, IQSEC1, FGF10, EPS8, RASAL3, ABL1, CYTH2, ARHGEF18, FLCN, FBP1, ITGAV, GPR4, FNTA, ARHGEF16, DLC1, LAMA1, ARHGEF15, SCAI, DENND4B, APOC3, ARHGDIB, STARD8,
FXR1, NUP62, SRC, SYNGAP1, DENND3, CCDC125, ARHGEF2, TNS3, DOCK7, DAG1, KCTD10, IQSEC3, GIT1, DENND4C, KANK1, ARHGAP17, RASGRP1, ABRA, ARFGEF2, DAB2IP, KANK2, LRP4, MFN2, F2R, CRK,
F1S1S8, KCTD13, DOCK9, EPS8L2, TNFAIP1, SHOC2, HEG1, PIK3CB, PSD, GIT2, CGNL1, ROBO1, BCR, NRP1, CADM4, F1SCI4, SH3BP1, F11R, PKP4, PIK3CG, WHR1, DOCK8, SEMA4D, TEK, APOE,
EPHB2, CYTH1, RASGEF1A, RABL3, ARHGAP30, PSD2, IQSEC2, OGT, RASIP1, ARFGEF3, RALGPS2, STAMBP, NET1

GO term: regulation of small GTPase mediated signal transduction
Any process that modulates the frequency, rate or extent of small GTPase mediated signal transduction.
Identifier: GO:0051056
Synonyms: regulation of small GTPase-mediated signal transduction
Parent terms: is a regulation of intracellular signal transduction
Regulates: regulates small GTPase-mediated signal transduction
Child terms with annotated genes: regulation of ARF protein signal transduction (18); regulation of Rab protein signal transduction (5); regulation of Ral protein signal transduction (2); regulation of Rac protein signal transduction (24); regulation of Rho protein signal transduction (61); regulation of Ras protein signal transduction (31); positive regulation of small GTPase mediated signal transduction (46); negative regulation of small GTPase mediated signal transduction (39)
